Organism: Homo sapiens
Source: ChEA3 tissue library, upper GI
Content: genes co-expressed with the factor in samples of this tissue

Co-expressed genes (300):
WDPCP, TMEM45A, FRK, FSIP2, TMEM212, MIPOL1, FCRL5, GNRHR2, DDHD1, HLA-DQA1, CFAP54, RPAP2, ZC3H11D, ADAM32, NEDD4, C2CD3, CCDC169, FBXO15, NOPCHAP1, KIAA1328, CCDC144A, ADAMTSL3, PARP15, ZNF471, SOD2,
TBC1D8B, SRD5A1, FAM228B, MAB21L3, IGHVII-30-43, REL, CYP46A1, SHISA9, CCDC122, TTC7B, FAM241A, CLN5, PCDHA4, SPTLC3, CYSLTR1, CDKL5, OPHN1, KLRD1, L2HGDH, SZT2, SULT1B1, INTU, KYNU, ASTN2, KPNA5,
LCLAT1, MORC4, CFAP69, SPATA6L, RP11-749H20.3, MMS22L, FTO, XAF1, BTBD1, TPRXL, ASB3, CLN3, ZNF37A, BLOC1S6, CFLAR, AC009299.4, ZNF37BP, TRAPPC3L, SPP2, SFT2D2, ZSCAN30, RPS6KA5, SYTL2, CT45A8, KCNJ15,
SCD5, LPIN1, FAM111B, ORC4, REXO1L1P, KCNV1, CHST12, GRAMD4P3, MCF2L2, PUS7L, HTN1, ZNF480, ATP9B, RP11-91J3.1, AP002962.1, SLC35E3, NXPE3, LINC02898, RP3-428A13.1, SAG, CACNA1A, POTEC, ZNF774, MTRFR, ZAN,
GYG2P1, CCDC144BP, TFPI, HNRNPA1P54, TCAF2, FBXL18, PSG6, AL023875.1, RPL7P35, XRCC2, SLC9A4, CCND3P2, AC005255.6, GBP4, RP11-580J4.1, RP11-286N22.8, GPR137C, TPH2, SAGE1, MTO1, ADAMTS4, USP33, MOSPD2, TRIM72, ATXN3,
AL136097.1, RCC2P3, SPINK9, OR5AK3P, PHB1P8, CT476828.21, CT476828.5, ORAI2, AC073333.1, RP11-570J4.2, CTD-2267D19.7, RP11-347C12.12, PEX26, RILPL1, MYO15A, AP1M1, ORC6, ABCC9, ARMC10, C5AR2, RP11-192C21.3, VSTM1, KIR3DX1, GOLGA8G, ZNF445,
RP11-126M14.1, NAV3, CTD-2062F14.2, TSLIG3C, AC131056.6, RP11-769N22.2, SMAD2, TMC2, SLC22A14, ZNF493, KRT18P35, NEUROD2, PGBD4, RP11-274M17.1, SLCO6A1, KCNE4, CYP3A5, ARHGAP22, ATP6V0A2, MPV17L, RBM22P6, TOPAZ1, PEAK1, OR8K2P, HTN3,
ST8SIA1, RP11-640I15.2, PABPC1P2, LILRB4, PIAS2, ANKRD20A8P, RP1-76C18.1, GDPGP1, KARS1P3, OR13C5, GOLGA8EP, OR5A1, RNFT1P3, RP11-536C10.3, CSN2, AC109486.1, SYT12, RPL5P20, CFAP251, DNAJC10, PTGIR, NPM1P40, RP11-483E23.9, AF111168.1, C15orf40,
OR4K1, ERVW-1, EFCAB8, GJA8, RPGRIP1, MX2, RP11-153M7.3, MTHFD2P1, SCIN, CA5A, PRAMENP, FAM47DP, CYP4F9P, CATSPERG, TAAR5, APOBEC3D, TOR1AIP2, CTB-31N19.2, TTC39B, ZNF121, AC139085.2, OR7D2, AIMP1P2, SCLY, HSPA4,
MARK2P10, YIPF4, SSH1, HERC2P8, ZNF397, KRT18P51, RP11-312A15.1, C4BPB, RP4-744I24.4, NCMAP, ATP5F1A, DPPA4, NXNL2, ZNF280D, ACBD7, HERC2P5, CUL4AP1, POLR2J3, KLHL34, TBC1D29P, CTD-2045M21.1, TOX4, FYB2, EIF4E, METTL21A,
TNFRSF9, GSTO2, GUCA1C, POTEM, KLLN, MTCO3P20, LRRC69, RP5-891H21.5, OR4N2, ADH4, RP11-11L12.2, BROX, RP11-639F1.2, ITGAX, SLC35F4, RPSAP2, GABRA6, ZBTB8A, RPS4XP5, MAGEB18, SRIP2, ZBTB8B, RP11-363E6.1, OPA3, LPAL2,
ARHGAP28, SFI1, HELB, RP11-288D15.1, WFDC11, RP11-359M6.2, AC008810.1, AL135745.1, RP11-96J15.1, ADGRE2, PDE12, SULT1A1, CRYBB2P1, RP11-574M7.1, LIPG, USP32P1, MTND3P4, SP100, PDE3B, ALPK1, ELL2P2, NPM1P28, ARHGAP15, KCNJ3, HINFP

Transcription factor: NFX1 (nuclear transcription factor, X-box binding 1)
